# Left/right Pattern Formation (GO:0060972)

Organism: Homo sapiens
Source: Enrichr library GO Biological Process 2026
Set type: genes annotated to a Gene Ontology biological process
Resource: http://www.geneontology.org/

Genes (41):
- ARL6 (ARF like GTPase 6)
- BBS7 (Bardet-Biedl syndrome 7)
- BICC1 (BicC family RNA binding protein 1)
- CFAP53 (cilia and flagella associated protein 53)
- CFC1 (cryptic, EGF-CFC family member 1)
- CFC1B (cryptic, EGF-CFC family member 1B)
- CITED2 (Cbp/p300 interacting transactivator with ED-rich tail 2)
- CNOT3 (CCR4-NOT transcription complex subunit 3)
- CRIPTO (cripto, EGF-CFC family member)
- CRIPTO3 (cripto, EGF-CFC family member 3)
- DAND5 (DAN domain BMP antagonist family member 5)
- DLL1 (delta like canonical Notch ligand 1)
- DNAAF1 (dynein axonemal assembly factor 1)
- DNAAF19 (dynein axonemal assembly factor 19)
- DNAAF4 (dynein axonemal assembly factor 4)
- DNAH11 (dynein axonemal heavy chain 11)
- DNAH5 (dynein axonemal heavy chain 5)
- DNAI1 (dynein axonemal intermediate chain 1)
- DNAI2 (dynein axonemal intermediate chain 2)
- FOXJ1 (forkhead box J1)
- GALNT11 (polypeptide N-acetylgalactosaminyltransferase 11)
- IFT122 (intraflagellar transport 122)
- KIF3B (kinesin family member 3B)
- LEFTY1 (left-right determination factor 1)
- MEGF8 (multiple EGF like domains 8)
- MKKS (MKKS centrosomal shuttling protein)
- MMP21 (matrix metallopeptidase 21)
- NEK8 (NIMA related kinase 8)
- NOTCH1 (notch receptor 1)
- NPHP3 (nephrocystin 3)
- ODAD2 (outer dynein arm docking complex subunit 2)
- ODAD3 (outer dynein arm docking complex subunit 3)
- PIERCE1 (piercer of microtubule wall 1)
- PIERCE2 (piercer of microtubule wall 2)
- PITX2 (paired like homeodomain 2)
- PKD1L1 (polycystin 1 like 1, transient receptor potential channel interacting)
- PKD2 (polycystin 2, transient receptor potential cation channel)
- SETDB2 (SET domain bifurcated histone lysine methyltransferase 2)
- STIL (STIL centriolar assembly protein)
- TBX1 (T-box transcription factor 1)
- ZIC3 (Zic family zinc finger 3)
